Gene list: hmx2
Organism: Homo sapiens
Source: Harmonizome dataset GeneRIF Biological Term Annotations
Set type: biological term
Association: gene-biological term associations from literature-supported statements describing functions of genes
Measurement: association by literature curation
H6 family homeobox 2. The protein encoded by this gene is a member of the NKL homeobox family of transcription factors. Members in this family are of ancient origin and play an important role in organ development during embryogenesis. A related mouse protein plays a role in patterning of inner ear structures. In humans, variations in a region containing this gene have been associated with inner ear malformations, vestibular dysfunction, and hearing loss. [provided by RefSeq, Aug 2012] (NCBI Entrez Gene Database, 3167)

Genes (2):
- HMX2 (H6 family homeobox 2)
- HMX3 (H6 family homeobox 3)
